Organism: Homo sapiens
Source: Harmonizome dataset GO Biological Process Annotations 2025
Set type: biological process
Association: gene-biological process associations from curated gene annotations
Measurement: association by literature curation

Genes (8):
- BST2 (bone marrow stromal cell antigen 2)
- CSF2RA (colony stimulating factor 2 receptor subunit alpha)
- CSF2 (colony stimulating factor 2)
- IL5RA (interleukin 5 receptor subunit alpha)
- GSTP1 (glutathione S-transferase pi 1)
- JAK2 (Janus kinase 2)
- HHEX (hematopoietically expressed homeobox)
- CSF2RB (colony stimulating factor 2 receptor subunit beta)

Set: regulation of leukocyte proliferation
Any process that modulates the frequency, rate or extent of leukocyte proliferation. (Gene Ontology, GO_0070663)
Link: http://amigo.geneontology.org/amigo/term/GO:0070663
